Organism: Homo sapiens
Source: Probes & Drugs

Targets (17):
- CHRM1 (cholinergic receptor muscarinic 1): biochemical pActivity 7.75
- CYP1A2 (cytochrome P450 family 1 subfamily A member 2): biochemical pActivity 4.65
- CYP2D6 (cytochrome P450 family 2 subfamily D member 6 (gene/pseudogene)): biochemical pActivity 4.5
- CYP3A4 (cytochrome P450 family 3 subfamily A member 4): biochemical pActivity 5.35
- GMNN (geminin DNA replication inhibitor): biochemical pActivity 4.8
- KMT2A (lysine methyltransferase 2A): biochemical pActivity 4.4
- LEF: biochemical pActivity 4.5
- LMNA (lamin A/C): biochemical pActivity 7.0
- MAPK1 (mitogen-activated protein kinase 1): biochemical pActivity 4.65
- MAPT (microtubule associated protein tau): biochemical pActivity 6.85
- MEN1 (menin 1): biochemical pActivity 4.4
- MYLK (myosin light chain kinase): biochemical pActivity 5.42
- NFKB1 (nuclear factor kappa B subunit 1): biochemical pActivity 5.05
- NFO: biochemical pActivity 4.5
- PMP22 (peripheral myelin protein 22): biochemical pActivity 4.32
- TP53 (tumor protein p53): biochemical pActivity 4.85
- TRPC6 (transient receptor potential cation channel subfamily C member 6): blocker

Compound: ML9
